# suppression of MAPK signaling (M56)

Organism: Homo sapiens
Source: Blood transcription modules (Li and others, 2014)

Genes (12):
- DUSP3 (dual specificity phosphatase 3)
- CACNA2D3 (calcium voltage-gated channel auxiliary subunit alpha2delta 3)
- CD14 (CD14 molecule)
- RASGRP4 (RAS guanyl releasing protein 4)
- IL1R2 (interleukin 1 receptor type 2)
- HSPA6 (heat shock protein family A (Hsp70) member 6)
- ARRB1 (arrestin beta 1)
- DUSP6 (dual specificity phosphatase 6)
- DUSP1 (dual specificity phosphatase 1)
- FOS (Fos proto-oncogene, AP-1 transcription factor subunit)
- IL1B (interleukin 1 beta)
- ARRB2 (arrestin beta 2)
